GO term: protein targeting to peroxisome
Species: Bos taurus
Database: Gene Ontology annotations
Description: The process of directing proteins towards the peroxisome, usually using signals contained within the protein.
Identifier: GO:0006625
Synonyms: protein-peroxisome targeting
Parent terms: is a protein targeting; is a establishment of protein localization to peroxisome
Aspect: biological process
Evidence codes: IBA biological aspect of ancestor; IEA electronic annotation; ISS sequence or structural similarity

Genes annotated directly (6):
- HACL1 (2-hydroxyacyl-CoA lyase 1): involved in, IEA
- LONP2 (lon peptidase 2, peroxisomal): involved in, IBA; IEA
- PEX16 (peroxisomal biogenesis factor 16): involved in, ISS
- PEX19 (peroxisomal biogenesis factor 19): involved in, ISS; IEA
- PEX5 (peroxisomal biogenesis factor 5): involved in, ISS
- ZFAND6 (zinc finger AN1-type containing 6): involved in, IBA
